Relations of Homo sapiens NAB2 in curated interaction databases, through Pathway Commons

NAB2 interacts with AIMP2 (BioGRID) [PMID 35831314]; ANK3 (IntAct/BioGRID) [PMID 32296183]; ANKRD11 (IntAct/BioGRID) [PMID 32296183]; ARL15 (BioGRID) [PMID 33961781]; ATF2 (BIND) [PMID 15546613]; BCL6 (BIND) [PMID 15531890]; C9orf78 (IntAct/BioGRID) [PMID 28514442]; CASP6 (IntAct) [PMID 32814053]; CBX8 (IntAct/BioGRID) [PMID 32296183]; CCDC187 (BioGRID) [PMID 32296183]; CCDC33 (BioGRID) [PMID 25416956]; CCDC57 (IntAct/BioGRID) [PMID 32296183]; CCHCR1 (IntAct/BioGRID) [PMID 25416956]; CD2AP (BioGRID) [PMID 35831314]; CDC23 (IntAct/BioGRID) [PMID 32296183]; CHD3 (BioGRID) [PMID 16574654]; CHD4 (BioGRID) [PMID 16574654]; CIAO2A (BioGRID) [PMID 33961781]; CREBBP (BIND) [PMID 15616580]; CRYBB3 (BioGRID) [PMID 33961781]; CTAG1A (IntAct/BioGRID) [PMID 32296183]; CTAG1B (IntAct/BioGRID) [PMID 32296183]; CTNNA3 (IntAct/BioGRID) [PMID 32296183]; CUEDC2 (IntAct/BioGRID) [PMID 28514442]; CUL3 (BioGRID) [PMID 35831314].
NAB2 interacts with CWF19L2 (IntAct/BioGRID) [PMID 25416956, 32296183]; DDX6 (IntAct/BioGRID) [PMID 32296183]; DGCR6 (BioGRID) [PMID 24722188]; DGCR6L (IntAct/BioGRID) [PMID 32296183]; DHFR (BioGRID) [PMID 33961781]; DNAI2 (BioGRID) [PMID 33961781]; DNAJB9 (BioGRID) [PMID 33961781]; DRG2 (IntAct/BioGRID) [PMID 32296183]; E2F1 (BIND) [PMID 11799066, 11799067]; E2F4 (BIND) [PMID 11799066, 11799067, 15525513, 15782160]; EEF1AKMT3 (BioGRID) [PMID 33961781]; EGR1 (BioGRID/HPRD) [PMID 8668170]; EGR2 (BioGRID) [PMID 21836637]; EID3 (BioGRID) [PMID 33961781]; EIF5A2 (BioGRID) [PMID 33961781]; ELOA (IntAct/BioGRID) [PMID 32296183]; ELP3 (BIND) [PMID 15616580]; ENKD1 (IntAct/BioGRID) [PMID 32296183]; EXOC8 (IntAct/BioGRID) [PMID 32296183]; FAAP20 (BioGRID) [PMID 33961781]; FAM200C (IntAct/BioGRID) [PMID 25416956, 31515488, 32296183]; FAM9A (IntAct/BioGRID) [PMID 32296183]; FOXO3 (BIND) [PMID 15084260]; G6PD (BioGRID) [PMID 35831314]; GALNT9 (BioGRID) [PMID 33961781].
NAB2 interacts with GCC1 (IntAct/BioGRID) [PMID 25416956]; GLS (BioGRID) [PMID 33961781]; GOLGA6L9 (IntAct/BioGRID) [PMID 32296183]; GRN (IntAct/BioGRID) [PMID 28514442, 33961781]; GSTM3 (BioGRID) [PMID 33961781]; H3-3A (BIND) [PMID 15616580]; H3-3B (BIND) [PMID 15616580]; H3-4 (BIND) [PMID 16025112]; H4C1 (BIND) [PMID 15616580]; H4C11 (BIND) [PMID 15616580]; H4C12 (BIND) [PMID 15616580]; H4C13 (BIND) [PMID 15616580]; H4C14 (BIND) [PMID 15616580]; H4C15 (BIND) [PMID 15616580]; H4C16 (BIND) [PMID 15616580]; H4C2 (BIND) [PMID 15616580]; H4C3 (BIND) [PMID 15616580]; H4C4 (BIND) [PMID 15616580]; H4C5 (BIND) [PMID 15616580]; H4C6 (BIND) [PMID 15616580]; H4C8 (BIND) [PMID 15616580]; H4C9 (BIND) [PMID 15616580]; HES6 (BioGRID) [PMID 33961781]; HIP1 (IntAct) [PMID 32814053]; HSF2BP (IntAct/BioGRID) [PMID 32296183].
NAB2 interacts with HSPA1A (BioGRID) [PMID 32687490]; HSPA1B (BioGRID) [PMID 32687490]; HSPA7 (BioGRID) [PMID 32687490]; HSPB8 (BioGRID) [PMID 33961781]; INF2 (BioGRID) [PMID 33961781]; JAKMIP2 (IntAct/BioGRID) [PMID 25416956]; JUN (BIND) [PMID 15546613]; KIF9 (IntAct/BioGRID) [PMID 32296183]; KIFC3 (IntAct/BioGRID) [PMID 32296183]; KMT2A (BIND) [PMID 15960974]; KRT34 (IntAct/BioGRID) [PMID 32296183]; KRT40 (BioGRID) [PMID 25416956]; KRTAP10-3 (BioGRID) [PMID 25416956]; KRTAP10-8 (IntAct/BioGRID) [PMID 25416956]; LAMP2 (IntAct) [PMID 32814053]; LENG1 (IntAct/BioGRID) [PMID 25416956, 32296183]; LMNA (BioGRID) [PMID 24623722]; LNX1 (IntAct/BioGRID) [PMID 32296183]; MAPK3 (IntAct/BioGRID) [PMID 24722188]; MAT2B (BioGRID) [PMID 35831314]; MCM7 (IntAct/BioGRID) [PMID 25416956]; MCRS1 (IntAct/BioGRID) [PMID 32296183]; MDFI (BioGRID) [PMID 25416956]; MORF4L1 (IntAct/BioGRID) [PMID 25416956, 32296183]; MORF4L2 (IntAct/BioGRID) [PMID 32296183].
NAB2 interacts with MYC (BIND) [PMID 12857727]; NAB1 (IntAct/BioGRID) [PMID 28514442, 33961781]; NBEA (IntAct/BioGRID) [PMID 28514442]; NCOR1 (BIND) [PMID 15531890]; NCOR2 (BIND) [PMID 15531890]; NDOR1 (IntAct/BioGRID) [PMID 32296183]; NEDD9 (IntAct/BioGRID) [PMID 21516116, 25416956, 32296183]; NME7 (IntAct/BioGRID) [PMID 25416956, 32296183]; NMT1 (BioGRID) [PMID 35831314]; NOTCH2NLA (IntAct/BioGRID) [PMID 25416956]; NPAS1 (BioGRID) [PMID 33961781]; NPRL2 (BioGRID) [PMID 33961781]; NTAQ1 (IntAct/BioGRID) [PMID 32296183]; PHF1 (IntAct/BioGRID) [PMID 25416956, 31515488, 32296183]; PHOSPHO2 (IntAct/BioGRID) [PMID 25416956, 32296183]; PIK3R3 (IntAct/BioGRID) [PMID 32296183]; PIN1 (IntAct/BioGRID) [PMID 25416956, 32296183]; PITX1 (BIND) [PMID 15960973]; PLBD1 (BioGRID) [PMID 33961781]; PLEKHG7 (BioGRID) [PMID 33961781]; PLOD3 (IntAct/BioGRID) [PMID 32296183]; POLD2 (IntAct/BioGRID) [PMID 28514442]; PPARD (BioGRID) [PMID 33961781]; PRKAA2 (IntAct/BioGRID) [PMID 32296183]; PRKAB2 (IntAct/BioGRID) [PMID 32296183].
NAB2 interacts with PSG11 (BioGRID) [PMID 33961781]; PSMA1 (IntAct/BioGRID) [PMID 32296183]; QARS1 (IntAct/BioGRID) [PMID 32296183]; RBL2 (BIND) [PMID 15525513]; RBPMS (BioGRID) [PMID 25416956]; RFC5 (IntAct/BioGRID) [PMID 25416956, 29892012, 31515488, 32296183]; RFXANK (BioGRID) [PMID 33961781]; RINT1 (IntAct/BioGRID) [PMID 32296183]; SCNM1 (IntAct/BioGRID) [PMID 25416956]; SENP3 (BioGRID) [PMID 33961781]; SEPTIN7 (BioGRID) [PMID 35831314]; SMARCA4 (BIND) [PMID 15616580]; SMARCA5 (BIND) [PMID 15616580]; SMARCD1 (IntAct/BioGRID) [PMID 32296183]; SORBS3 (IntAct/BioGRID) [PMID 32296183]; SP1 (BIND) [PMID 15550242]; SPG21 (IntAct/BioGRID) [PMID 32296183]; SSRP1 (BIND) [PMID 15616580]; STAT5A (BIND) [PMID 15735688]; SUMO1P1 (IntAct/BioGRID) [PMID 25416956]; TCEA2 (IntAct/BioGRID) [PMID 32296183]; TCEANC (IntAct/BioGRID) [PMID 25416956, 32296183]; TCHP (IntAct/BioGRID) [PMID 25416956, 31515488, 32296183]; TGIF2LY (IntAct/BioGRID) [PMID 25416956, 32296183]; TLE3 (BioGRID) [PMID 37689310].
NAB2 interacts with TLE5 (IntAct/BioGRID) [PMID 25416956, 32296183]; TLN1 (BioGRID) [PMID 22939629]; TMEM209 (BioGRID) [PMID 33961781]; TNIP1 (IntAct/BioGRID) [PMID 28514442]; TP53 (BIND) [PMID 15735750, 15897882, 16009130]; TRAF2 (IntAct/BioGRID) [PMID 32296183]; TRIM23 (IntAct/BioGRID) [PMID 32296183]; TRIM35 (BioGRID) [PMID 33961781]; TSGA10 (IntAct/BioGRID) [PMID 32296183]; TSGA10IP (IntAct/BioGRID) [PMID 32296183]; TTC19 (IntAct/BioGRID) [PMID 25416956]; UBXN6 (BioGRID) [PMID 33961781]; USP2 (IntAct/BioGRID) [PMID 32296183]; USP32 (BioGRID) [PMID 33961781]; UTP14C (IntAct/BioGRID) [PMID 32296183]; VBP1 (BioGRID) [PMID 22939629]; YPEL3 (BioGRID) [PMID 33961781]; ZMAT2 (IntAct/BioGRID) [PMID 32296183]; ZMYND12 (IntAct/BioGRID) [PMID 32296183]; ZMYND19 (IntAct/BioGRID) [PMID 21516116, 25416956, 32296183]; ZNF417 (IntAct/BioGRID) [PMID 32296183].